ANTXR2 (Homo sapiens): relations recorded in curated interaction databases

ANTXR2 interacts with ALOX12B (BioGRID) [PMID 33961781]; ANKRD13D (IntAct/BioGRID) [PMID 28514442, 33961781]; ANTXR1 (IntAct) [PMID 14507921]; ANXA7 (IntAct) [PMID 20711500]; CA9 (BioGRID) [PMID 28692057]; CBX5 (IntAct) [PMID 20711500]; CCDC144BP (IntAct) [PMID 20711500]; CFTR (IntAct) [PMID 35156780, 36012204]; COL4A2 (HPRD) [PMID 11683410]; COL4A3 (HPRD) [PMID 11683410]; COL4A4 (HPRD) [PMID 11683410]; COL4A5 (BioGRID) [PMID 11683410]; DPYSL5 (BioGRID) [PMID 33961781]; DYNLT1 (IntAct) [PMID 20711500]; ELOA (IntAct/BioGRID) [PMID 28514442]; HIVEP2 (IntAct) [PMID 20711500]; HLA-B (IntAct) [PMID 20711500]; HS1BP3 (IntAct/BioGRID) [PMID 28514442, 33961781]; IKBIP (IntAct/BioGRID) [PMID 28514442]; IL13RA2 (BioGRID) [PMID 33961781]; IQGAP1 (IntAct) [PMID 20711500]; KCNK3 (IntAct) [PMID 36012204]; KMT5B (IntAct) [PMID 20711500]; LAMB1 (BioGRID) [PMID 11683410]; LAMC1 (BioGRID) [PMID 11683410].
ANTXR2 interacts with LGR4 (BioGRID) [PMID 24639526]; LRP6 (IntAct/HPRD) [PMID 16564009]; RAB11A (BioGRID) [PMID 37232246]; RAB25 (BioGRID) [PMID 37232246]; RHOB (BioGRID) [PMID 34079125]; RPS27A (DIP) [PMID 20080640]; SDR9C7 (BioGRID) [PMID 33961781]; SMAD2 (IntAct/BioGRID/HPRD) [PMID 15231748]; SPTBN4 (BioGRID) [PMID 33961781]; TCF7L2 (IntAct) [PMID 20711500]; TJAP1 (IntAct) [PMID 20711500]; TRIM67 (BioGRID) [PMID 36215168]; UBA52 (DIP) [PMID 20080640]; UBB (DIP) [PMID 20080640]; UBC (IntAct/DIP) [PMID 20080640].